Organism: Sus scrofa
Source: Gene Ontology annotations
Aspect: biological process
Evidence codes: IEA electronic annotation; IMP mutant phenotype

Genes annotated directly (3):
- MIF (macrophage migration inhibitory factor): involved in, IEA
- TRPV4 (transient receptor potential cation channel subfamily V member 4): involved in, IMP (occurs in chondrocyte; happens during cellular hypotonic response) PMID:19790068
- PLA2G10: involved in, IEA

Further genes annotated to more specific terms (2):
- TNFRSF11A (TNF receptor superfamily member 11a)
- TNFSF11 (TNF superfamily member 11)

GO term: positive regulation of prostaglandin secretion
Any process that activates or increases the frequency, rate or extent of the regulated release of a prostaglandin from a cell.
Identifier: GO:0032308
Synonyms: up regulation of prostaglandin secretion; up-regulation of prostaglandin secretion; upregulation of prostaglandin secretion
Parent terms: is a positive regulation of icosanoid secretion; is a regulation of prostaglandin secretion; is a positive regulation of secretion by cell
Regulates: positively regulates prostaglandin secretion
Child terms with annotated genes: positive regulation of fever generation by positive regulation of prostaglandin secretion (2)
